PPP2R2A (Homo sapiens): relations recorded in MSigDB transcription factor motif sets

PPP2R2A has its expression controlled by ATF2; ATF3; CREB1; DBP; DDIT3; E4F1; FOXA1; GATA1; GATA2; GFI1; IRF7; JUN; MEF2A; NR3C1; OR5I1; PDX1; PTF1A; SP1; STAT5A; TBP; TCF3; YY1; ZEB1.